GO term: lipid transfer activity
Species: Caenorhabditis elegans
Database: Gene Ontology annotations
Description: Removes a lipid from a membrane or a monolayer lipid particle, transports it through the aqueous phase while protected in a hydrophobic pocket, and brings it to an acceptor membrane or lipid particle. This results in intermembrane transfer of lipids.
Identifier: GO:0120013
Synonyms: intermembrane lipid transfer activity
Parent terms: is a transporter activity; is a lipid carrier activity
Child terms with annotated genes: phosphatidylinositol transfer activity (3); phospholipid transfer activity (8); sterol transfer activity (3); sphingolipid transfer activity (3)
Aspect: molecular function
Evidence codes: IEA electronic annotation; ISS sequence or structural similarity

Genes annotated directly (4):
- dsc-4 (Microsomal triglyceride transfer protein homolog): enables, ISS PMID:14657502
- K08E4.2 (Glycolipid transfer protein domain-containing protein): enables, IEA
- tag-296 (Glycolipid transfer protein domain-containing protein): enables, IEA
- Y82E9BR.14 (Glycolipid transfer protein domain-containing protein): enables, IEA

Further genes annotated to more specific terms (10):
- vps-13D (Ricin B-type lectin domain-containing protein)
- pitp-1 (DDHD domain-containing protein)
- Y54F10AR.1 (Phosphatidylinositol transfer protein N-terminal domain-containing protein)
- Y71G12B.17 (Phosphatidylinositol transfer protein N-terminal domain-containing protein)
- abch-1 (ABC transporter domain-containing protein)
- prel-1 (PRELI/MSF1 domain-containing protein)
- vps-13A (Vacuolar protein sorting-associated protein 13)
- ZC328.3 (VASt domain-containing protein)
- tag-340 (START domain-containing protein)
- prel-3 (PRELI/MSF1 domain-containing protein)
